# stuttering

Organism: Homo sapiens
Source: Rat Genome Database disease ontology annotations
Evidence codes: EXP inferred from experiment; IAGP association of genotype and phenotype

An articulation disorder characterized by involuntary sound repetition and disruption or blocking of speech.

Genes annotated directly (6):
- ABCA4 (ATP binding cassette subfamily A member 4): IAGP from ClinVar PMID:11017087
- AP4E1 (adaptor related protein complex 4 subunit epsilon 1): IAGP from ClinVar PMID:25741868
- CNTNAP2 (contactin associated protein 2): EXP from CTD PMID:21108403
- DMD (dystrophin): IAGP from ClinVar PMID:15643612
- LZTR1 (leucine zipper like post translational regulator 1): IAGP from ClinVar PMID:25741868
- PRX (periaxin): IAGP from ClinVar PMID:25741868

Further genes annotated to more specific terms (1):
- ARMC3 (armadillo repeat containing 3)

Identifier: DOID:0060243
Synonyms: acquired stuttering; adult stuttering; childhood stuttering; developmental stuttering; familial persistent stuttering; stammering
Parent terms: is a articulation disorder
Child terms with annotated genes: Familial Persistent Stuttering 1 (1); Familial Persistent Stuttering 4 (1)
